Disease: riboflavin deficiency
Species: Caenorhabditis elegans
Database: Alliance of Genome Resources disease annotations
Description: A nutritional deficiency disease that is characterized by stomatitis, cheilosis, glossitis, conjunctivitis, and anemia, develops_from vitamin B2 (riboflavin) deficiency, has symptom red chapped lips, painful swollen tongue, sore throat, blurred vision, and fatigue, and has material basis in inadequate intake, endocrine disorder, liver disorder, alcoholism, and dialysis.
Identifier: DOID:8454
Synonyms: ariboflavinosis; RBFVD; riboflavin deficiencies; riboflavin transporter deficiency type 1; RTD1; SLC52A1-RELATED CONDITION
Parent terms: is a nutritional deficiency disease; is a Vitamin B Deficiency
Evidence codes: IEA electronic annotation

Associated genes (2):
- rft-1 (Riboflavin transporter rft-1): implicated via orthology, IEA based on SLC52A1 (Hsa)
- rft-2 (Riboflavin transporter;Riboflavin transporter rft-2): implicated via orthology, IEA based on SLC52A1 (Hsa)
